# meiotic strand invasion involved in reciprocal meiotic recombination

Organism: Aspergillus nidulans FGSC A4
Source: Gene Ontology annotations
Aspect: biological process
Evidence codes: IBA biological aspect of ancestor

The cell cycle process in which double strand breaks are formed and repaired through a double Holliday junction intermediate resulting in meiotic recombination. Meiotic recombination is the cell cycle process in which double strand breaks are formed and repaired through a double Holliday junction intermediate.

Genes annotated directly (1):
- ANIA_03446 (putative TBP interacting domain protein): involved in, IBA

Identifier: GO:0010774
Parent terms: is a meiotic strand invasion; part of reciprocal meiotic recombination
